Relations of Homo sapiens NPHP3 in MSigDB transcription factor motif sets, through Pathway Commons

NPHP3 has its expression controlled by FOXM1.